Organism: Homo sapiens
Source: CellMarker 2.0
Tissue: Kidney
Condition: normal

Marker genes (1):
- ACTA2 (actin alpha 2, smooth muscle): experiment (PMID 34051265)

Cell type: Myofibroblast, Kidney
Cell Ontology: CL:0000186
Papers: Molecular characterization of the human kidney interstitium in health and disease. Science advances 2021 (PMID 33568476) | Cadherin-11, Sparc-related modular calcium binding protein-2, and Pigment epithelium-derived factor are promising non-invasive biomarkers of kidney fibrosis. Kidney international 2021 (PMID 34051265)
